# Gm11525

Organism: Mus musculus
Source: miEAA, NPInter mature

microRNAs (5):
mmu-miR-185-5p, mmu-miR-3473a, mmu-miR-423-3p, mmu-miR-6921-5p, mmu-miR-882
